Organism: Mus musculus (genes given as human orthologs)
Source: Harmonizome dataset MPO Gene-Phenotype Associations
Set type: phenotype
Association: gene-phenotype associations from phenotyping studies of knockout mice
Measurement: association by various assays depending on phenotype

Genes (28):
ABHD12, ARSG, ATP1A3, CD40LG, CERS6, CLCN7, CX3CR1, DRD2, EN1, EPG5, ERCC2, ERCC6, ERCC8, GJC2, GRN, HSD17B4, LRRK2, MFSD8, NDUFS4, NPC1, NXNL1, OGG1, PLP1, PSAP, RHO,
SCYL1, TRIB2, TSPAN2

Gene list: microgliosis
a proliferation or spread of microglia in the area of a degenerative lesion or damaged tissue (Mammalian Phenotype Ontology, MP_0008918)
Link: http://www.informatics.jax.org/searches/Phat.cgi?id=MP:0008918
